# resistance to chemicals: decreased (flubendazole)

Organism: Saccharomyces cerevisiae S288C
Source: Saccharomyces Genome Database phenotype annotations

Genes whose perturbation gives this phenotype (9):
- ARP6 (Arp6p): null, systematic mutation set PMID:23202731
- BDF1 (chromatin-binding protein BDF1): null, systematic mutation set PMID:23202731
- RVB2 (RuvB family ATP-dependent DNA helicase reptin): null, systematic mutation set PMID:23202731
- SWC3 (Swc3p): null, systematic mutation set PMID:23202731
- SWC5 (Swc5p): null, systematic mutation set PMID:23202731
- SWR1 (chromatin-remodeling protein SWR1): null, systematic mutation set PMID:23202731
- VPS71 (Vps71p): null, systematic mutation set PMID:23202731
- VPS72 (Vps72p): null, systematic mutation set PMID:23202731
- YAF9 (YEATS domain-containing protein YAF9): null, systematic mutation set PMID:23202731

Parent terms: is a resistance to chemicals: decreased
